# basal axillary shoot system, bud

Organism: Oryza sativa
Source: Plant Cell Marker DataBase
Tissue: bud

Markers, experimental evidence (1):
- LOC4345998 (squamosa promoter-binding-like protein 14): PMID 22960246

Plant Ontology: PO:0005001
